Organism: Homo sapiens
Source: Enrichr library CellMarker Augmented 2021
Set type: marker genes of a cell type
Resource: http://biocc.hrbmu.edu.cn/CellMarker/

Genes (9):
- PTPRC (protein tyrosine phosphatase receptor type C)
- ENG (endoglin)
- CD14 (CD14 molecule)
- CD44 (CD44 molecule (IN blood group))
- CD34 (CD34 molecule)
- NT5E (5'-nucleotidase ecto)
- THY1 (Thy-1 cell surface antigen)
- ITGB1 (integrin subunit beta 1)
- ALCAM (activated leukocyte cell adhesion molecule)

Gene list: Bone Marrow Stem cell:Bone Marrow
